GO term: endoderm formation
Species: Canis lupus familiaris
Database: Gene Ontology annotations
Description: The formation of the endoderm during gastrulation.
Identifier: GO:0001706
Parent terms: is a formation of primary germ layer; part of endoderm development
Child terms with annotated genes: endodermal cell differentiation (26)
Aspect: biological process
Evidence codes: IBA biological aspect of ancestor; IEA electronic annotation

Genes annotated directly (2):
- MIXL1 (Mix paired-like homeobox): involved in, IEA
- SOX7 (SRY-box transcription factor 7): involved in, IEA

Genes annotated directly: involved in, IBA; IEA (5):
DUSP1, DUSP2, DUSP4, DUSP5, SOX17

Further genes annotated to more specific terms (25):
COL12A1, COL4A2, COL6A1, COL8A1, CTR9, EOMES, FN1, INHBA, ITGA4, ITGA5, ITGA7, ITGAV, ITGB5, LAMA3, LAMB3, LEO1, MMP14, MMP15, MMP2, MMP8, MMP9, PAF1, RTF1, SETD2, VTN
